Set: formoterol
Species: Homo sapiens
Database: Harmonizome dataset CTD Gene-Chemical Interactions
Link: http://ctdbase.org/detail.go?type=chem&acc=C012629
Set type: chemical
Association: gene-chemical associations by manual literature curation
Measurement: association by literature curation

Genes (22):
ACTA2 ADRB1 ADRB2 ADRB3 BCL2 CCL5 CD44 CSF2 CXCL8 FGF2 FN1 IL1B IL4 IL6 MAPK1 MAPK3 MMP9 NR3C1 RNASE3 SLC22A3 THY1 TNF
